# ZNF44 (zinc finger protein 44)

Organism: Homo sapiens
Source: TransmiR v3, ChIP-seq

Level 1: binding at a predicted promoter (7):
- hsa-mir-10396a
- hsa-mir-12136
- hsa-mir-1302-10
- hsa-mir-3648-2
- hsa-mir-4485
- hsa-mir-4793
- hsa-mir-7-3

Level 2: binding at a promoter supported by high-throughput data (1):
hsa-mir-6859-3
